GO0034366 spherical high density lipoprotein particle
Mus musculus, miEAA, miRWalk GO mature

microRNAs (2):
mmu-miR-15a-5p, mmu-miR-301b-3p
